positive regulation of cholesterol efflux
Mus musculus, Gene Ontology annotations

Any process that increases the frequency, rate or extent of cholesterol efflux. Cholesterol efflux is the directed movement of cholesterol, cholest-5-en-3-beta-ol, out of a cell or organelle.

Identifier: GO:0010875
Parent terms: is a regulation of cholesterol efflux; is a positive regulation of cholesterol transport
Regulates: positively regulates cholesterol efflux
Aspect: biological process
Evidence codes: IBA biological aspect of ancestor; IDA direct assay; IEA electronic annotation; IGI genetic interaction; IMP mutant phenotype; ISO sequence orthology; ISS sequence or structural similarity

Genes annotated directly (21):
- Abca1 (ATP-binding cassette, sub-family A member 1): involved in, IMP PMID:15210959
- Abca12 (ATP-binding cassette, sub-family A member 12): acts upstream of or within, IGI with Nr1h2 PMID:23931754; IMP (positively regulates cholesterol efflux) PMID:23931754 | involved in, IEA; ISO
- Abca7 (ATP-binding cassette, sub-family A member 7): involved in, IDA PMID:18429932
- Abca8a (ATP-binding cassette, sub-family A member 8a): involved in, ISS; ISO
- Abcg1 (ATP binding cassette subfamily G member 1): involved in, IDA PMID:15210959; IEA
- Abcg4 (ATP binding cassette subfamily G member 4): involved in, IDA PMID:15210959; IEA
- Adipoq (adiponectin, C1Q and collagen domain containing): involved in, ISS (occurs in macrophage); IEA; ISO
- Apoe (apolipoprotein E): involved in, IMP (occurs in microglial cell; part of response to axon injury; occurs in astrocyte of the forebrain; part of response to axon injury) PMID:31902528; IEA; ISO
- Ces1a (carboxylesterase 1A): involved in, ISO
- Ces1e (carboxylesterase 1E): involved in, ISO
- Ces1f (carboxylesterase 1F): involved in, ISO
- Ces1g (carboxylesterase 1G): involved in, ISS
- Eepd1 (endonuclease/exonuclease/phosphatase family domain containing 1): involved in, IMP (occurs in macrophage) PMID:28082258; IEA; ISO
- Lrp1 (low density lipoprotein receptor-related protein 1): involved in, IMP PMID:19718435
- Nfkb1 (nuclear factor of kappa light polypeptide gene enhancer in B cells 1, p105): acts upstream of, ISO
- Nr1h2 (nuclear receptor subfamily 1, group H, member 2): acts upstream of, ISO | acts upstream of or within, IGI with Abca12 PMID:23931754 | involved in, IDA PMID:16825483; IDA PMID:17657314; IBA; IEA
- Nr1h3 (nuclear receptor subfamily 1, group H, member 3): acts upstream of, ISO | involved in, IDA PMID:16825483; IBA; IEA; ISO
- Pparg (peroxisome proliferator activated receptor gamma): acts upstream of, ISO
- Sirt1 (sirtuin 1): involved in, IMP PMID:17936707
- Trem2 (triggering receptor expressed on myeloid cells 2): involved in, IMP (part of response to axon injury; occurs in microglial cell) PMID:31902528
- Zdhhc8 (zinc finger, DHHC domain containing 8): involved in, ISS; IBA; IEA; ISO

Genes annotated directly: involved in, IEA; ISO (4):
Cav1, Pltp, Pon1, Ptch1

Genes annotated directly: involved in, ISS; IEA; ISO (4):
Abca8b, Abca3, Gps2, Apoa1
